Phenotype: Subepidermal blistering
Species: Homo sapiens
Database: Human Phenotype Ontology gene annotations
Description: A type of blistering in which the lesions are located beneath the epidermis.
Identifier: HP:0033804
Parent terms: is a Blistering by histological location
Child terms with annotated genes: Lamina lucida cleavage (10); Sub-lamina densa cleavage (1)

Genes with this phenotype in their diseases (1):
- LAMA3 (laminin subunit alpha 3): epidermolysis bullosa, junctional 2A, intermediate (OMIM:619783, 1/2)

Further genes annotated to more specific terms (9):
- COL17A1 (collagen type XVII alpha 1 chain)
- COL7A1 (collagen type VII alpha 1 chain)
- ITGA6 (integrin subunit alpha 6)
- ITGB4 (integrin subunit beta 4)
- KRT14 (keratin 14)
- KRT5 (keratin 5)
- LAMB3 (laminin subunit beta 3)
- LAMC2 (laminin subunit gamma 2)
- PLEC (plectin)
